Organism: Caenorhabditis elegans
Source: WormEnrichr library InterPro Domains 2019
Set type: genes whose proteins contain a domain or belong to a family

Genes (28):
cgh-1, chd-3, dcr-1, ddx-15, ddx-35, glh-1, glh-2, glh-3, glh-4, hel-1, him-6, inf-1, isw-1, laf-1, let-418, mog-1, mog-4, mog-5, mtr-4, polq-1, rde-12, rha-1, rha-2, smrc-1, snrp-200,
ssl-1, wrn-1, xnp-1

Set: Helicase, C-terminal
